trans-Golgi network
Candida albicans SC5314, Gene Ontology annotations

The network of interconnected tubular and cisternal structures located within the Golgi apparatus on the side distal to the endoplasmic reticulum, from which secretory vesicles emerge. The trans-Golgi network is important in the later stages of protein secretion where it is thought to play a key role in the sorting and targeting of secreted proteins to the correct destination.

Identifier: GO:0005802
Synonyms: TGN; trans Golgi network
Parent terms: is a Golgi apparatus subcompartment
Child terms with annotated genes: trans-Golgi network membrane (2)
Aspect: cellular component
Evidence codes: IBA biological aspect of ancestor; IDA direct assay; IEA electronic annotation; ISS sequence or structural similarity

Genes annotated directly (3):
- ARL1 (Arf family GTPase): located in, IDA PMID:28192532
- CCC2 (Cu(2+)-transporting P-type ATPase): located in, ISS PMID:12067343
- PEP1 (type I sorting receptor): located in, IEA

Genes annotated directly: is active in, IBA (25):
APL1, APL2, APM1, BOI2, CAALFM_C105320CA, CAALFM_C105980WA, CAALFM_C200490WA, CAALFM_C202000WA, CAALFM_C210470CA, CAALFM_C307350WA, CAALFM_C403560WA, CAALFM_C600430CA, CAALFM_CR10290CA, CHS5, DNF3, DOP1, DRS2, ERD1, GGA2, KEX1, KEX2, NEO1, SYS1, TIP1, TRS33

Further genes annotated to more specific terms (2):
- ENV7
- CAALFM_C104340CA (uncharacterized protein)
